Organism: Mus musculus (genes given as human orthologs)
Source: Harmonizome dataset MPO Gene-Phenotype Associations
Set type: phenotype
Association: gene-phenotype associations from phenotyping studies of knockout mice
Measurement: association by various assays depending on phenotype

Genes (31):
IFT57, DLL1, TMED2, PCSK6, IFT122, RFX3, IFT38, C2CD3, MGAT1, MKS1, DAND5, MEGF8, SUFU, KIAA0586, KIF3A, WDR35, ZIC3, TTBK2, INVS, DYNC2LI1, RTTN, IFT88, CFC1, CITED2, NODAL,
TBX6, MBD4, DYNC2H1, IFT172, ACVR2B, KIF3B

Gene list: abnormal direction of heart looping
deviation from the characteristic rightward direction of looping of the primitive heart tube; frequently seen in heterotaxy syndromes (Mammalian Phenotype Ontology, MP_0004252)
Link: http://www.informatics.jax.org/searches/Phat.cgi?id=MP:0004252
